Phenotype: starvation induced dauer formation variant
Species: Caenorhabditis elegans
Database: WormBase phenotype annotations
Description: Animals exhibit variations in the entry into the dauer stage when exposed to nutrient poor conditions that induce dauer formation in control animals.
Identifier: WBPhenotype:0000148
Parent terms: is a organism starvation response variant; is a dauer induction variant
Child terms with annotated genes: starvation induced dauer formation defective (4)

Genes whose perturbation gives this phenotype (1):
- vps-18 (Vacuolar protein sorting-associated protein 18 homolog): (allele) WB:WBVar00250142

Further genes annotated to more specific terms (4):
- che-3 (Cytoplasmic dynein 2 heavy chain 1)
- daf-10 (Intraflagellar transport protein 122 homolog)
- daf-6 (SSD domain-containing protein)
- sgo-1 (Shugoshin)
